Organism: Schizosaccharomyces pombe
Source: Gene Ontology annotations
Aspect: cellular component
Evidence codes: EXP inferred from experiment; IBA biological aspect of ancestor; ISO sequence orthology

Genes annotated directly (5):
- mic26 (protein Mic26): is active in, EXP PMID:38692277; IBA
- mic60 (MICOS complex subunit Mic60): is active in, EXP PMID:38692277
- mic10 (MICOS complex subunit mic10): is active in, ISO
- mic19 (protein Mic19): is active in, ISO
- mmc1 (protein Mmc1): is active in, EXP PMID:38692277

GO term: mitochondrial crista junction
A tubular structure of relatively uniform size that connects a mitochondrial crista to the mitochondrial inner boundary membrane.
Identifier: GO:0044284
Synonyms: crista junction; cristae junction
Parent terms: is a organelle membrane contact site; part of mitochondrial inner membrane
